PMC3091413__F7
Homo sapiens, Harmonizome dataset PFOCR Pathway Figure Associations 2023

Results of pathway prediction and network modeling showing interactions between genes containing SNPs associated with risk for breast cancer and genes involved in the Notch signaling and other biological pathways (Pathway Figure Optical Character Recognition, )

Study: PMC3091413
Link: https://pfocr.wikipathways.org/figures/PMC3091413__F7.html
Set type: pathway

Genes (71):
- AR (androgen receptor)
- BAG1 (BAG cochaperone 1)
- BRCA1 (BRCA1 DNA repair associated)
- CASP2 (caspase 2)
- CASP3 (caspase 3)
- CASP7 (caspase 7)
- CASP9 (caspase 9)
- CCNA2 (cyclin A2)
- CCNE1 (cyclin E1)
- CCNH (cyclin H)
- CDK2 (cyclin dependent kinase 2)
- CDK7 (cyclin dependent kinase 7)
- CDK9 (cyclin dependent kinase 9)
- CDKN1B (cyclin dependent kinase inhibitor 1B)
- CDKN1C (cyclin dependent kinase inhibitor 1C)
- CFLAR (CASP8 and FADD like apoptosis regulator)
- CHD3 (chromodomain helicase DNA binding protein 3)
- CKS1B (CDC28 protein kinase regulatory subunit 1B)
- CREBBP (CREB binding lysine acetyltransferase)
- CUL1 (cullin 1)
- DLK2 (delta like non-canonical Notch ligand 2)
- DLL1 (delta like canonical Notch ligand 1)
- E2F1 (E2F transcription factor 1)
- EP300 (EP300 lysine acetyltransferase)
- FBXW7 (F-box and WD repeat domain containing 7)
- FGFR2 (fibroblast growth factor receptor 2)
- FKBP5 (FKBP prolyl isomerase 5)
- GPS2 (G protein pathway suppressor 2)
- GSK3B (glycogen synthase kinase 3 beta)
- GTF2H1 (general transcription factor IIH subunit 1)
- HDAC1 (histone deacetylase 1)
- HEY2 (hes related family bHLH transcription factor with YRPW motif 2)
- HIPK2 (homeodomain interacting protein kinase 2)
- HSPA4 (heat shock protein family A (Hsp70) member 4)
- IKBKB (inhibitor of nuclear factor kappa B kinase subunit beta)
- ITCH (itchy E3 ubiquitin protein ligase)
- JAG1 (jagged canonical Notch ligand 1)
- JAG2 (jagged canonical Notch ligand 2)
- MAP3K1 (mitogen-activated protein kinase kinase kinase 1)
- MAPK1 (mitogen-activated protein kinase 1)
- MAPK8 (mitogen-activated protein kinase 8)
- MTA1 (metastasis associated 1)
- MVP (major vault protein)
- MYBL2 (MYB proto-oncogene like 2)
- NOTCH2 (notch receptor 2)
- NOTCH3 (notch receptor 3)
- NRP1 (neuropilin 1)
- NUMB (NUMB endocytic adaptor protein)
- PLSCR1 (phospholipid scramblase 1)
- PSEN1 (presenilin 1)
- PTEN (phosphatase and tensin homolog)
- PTK2 (protein tyrosine kinase 2)
- RAD51 (RAD51 recombinase)
- RALBP1 (ralA binding protein 1)
- RBL1 (RB transcriptional corepressor like 1)
- RBL2 (RB transcriptional corepressor like 2)
- SKP2 (S-phase kinase associated protein 2)
- SMARCA4 (SWI/SNF related BAF chromatin remodeling complex subunit ATPase 4)
- STUB1 (STIP1 homology and U-box containing protein 1)
- TBP (TATA-box binding protein)
- TDG (thymine DNA glycosylase)
- TGFB1 (transforming growth factor beta 1)
- TRAF2 (TNF receptor associated factor 2)
- UBC (ubiquitin C)
- UBE2I (ubiquitin conjugating enzyme E2 I)
- VEGFA (vascular endothelial growth factor A)
- VEGFB (vascular endothelial growth factor B)
- VTN (vitronectin)
- XIAP (X-linked inhibitor of apoptosis)
- XRCC6 (X-ray repair cross complementing 6)
- YWHAE (tyrosine 3-monooxygenase/tryptophan 5-monooxygenase activation protein epsilon)
